FOSB (FosB proto-oncogene, AP-1 transcription factor subunit)
Homo sapiens, ChEA3 tissue library, circulatory

Content: genes co-expressed with the factor in samples of this tissue

Co-expressed genes (300):
CD52, HCST, CD8A, GZMH, AL691477.1, CTD-2027G2.1, RP11-34P1.2, GADD45G, CTB-63M22.1, DUSP2, H3-3B, SELENOK, AC007881.4, AP000687.1, TRBC1, AC092933.4, TREM2, IL23A, RPL3P4, IL1RN, HLA-DRA, CST7, MGC2752, HCAR2, GPR84,
RPS23P8, FTH1P10, RP11-434J24.2, ICAM4, CCL4, RP11-208P4.1, IL2RB, RPS27P27, HLA-DRB5, IGHVII-30-43, ALOX5AP, PLEK, GPR183, RP11-435P24.2, FTLP15, CHURC1-FNTB, EOMES, CWC25, CCR5, APOC1P1, RP11-175B9.3, RPL36AL, COXFA4L3, RPL6P27, HLA-DRB3,
NR4A2, ICOS, CCL20, DIRAS2, RP11-157G21.2, CCL5, HLA-DRB1, RP11-546B8.3, RP11-360D2.2, CPVL, RP11-566K19.12, RP11-283C24.2, LCK, CH17-8C20.5, PA2G4P4, PILRA, SLAMF1, FTH1P11, APOBEC3H, CDH18, BCL2A1, RPL21P7, COX17P1, RP11-126M14.1, NBPF9,
ARHGAP9, CFHR1, MRNIP, RP11-75L1.2, COXFA4P2, RP11-331G2.6, RP11-543P15.1, STAT4, CD96, BTG1, UBBP1, GZMB, NBPF19, RBM48, NAMPTP1, FTLP14, TMPRSS7, COX7A2P2, FTH1P4, RP11-486A14.1, KRT10, FOS, NDUFA12, RP5-1056L3.3, HSPA6,
ELOBP1, SH2D2A, EREG, HSPE1P7, CCL4L2, CXCL2, RP11-397E7.2, TRAC, SNRPFP1, CREM, FGR, AC002075.4, BIRC3, BATF, TRBC2, RP11-953B20.2, CXCL8, HSPE1P4, RP11-345J4.6, AL645728.1, RP11-325E5.4, ID2, AC007383.6, RP3-423B22.5, RP11-118F2.2,
CCL3, TPRG1, GPR132, NCF1C, PCDHGA10, EGR1, CD247, AC079354.6, FAM133DP, TPT1P1, RP11-134F2.7, HLA-DPB1, CD2, TRAT1, AC013429.4, BEND2, CD48, MTND1P23, DBIP1, RP1-232L24.1, B2M, RP11-325O24.5, AC090602.2, MTND3P25, NBPF17P,
SEC62, RP11-389O22.4, SAMSN1, AC074019.2, CCDC174, RP11-115A15.2, RP11-1079K10.1, RPS27P23, P2RY10, SLIRP, RP11-291H24.1, AC145141.1, DTHD1, RPS27, RPL5P28, FGD3, TPSB2, ATP5F1EP2, PLAUR, EIF4A1P13, MTCO1P40, RP11-10G12.2, GMFG, RP11-195C7.2, FTLP5,
MED15P9, CXCR6, PIK3R5, ZCCHC10, CTD-2062F14.2, RGCC, RPL7P60, CTD-2014B16.2, UBE2D1, RP11-606M12.1, AC004824.1, AC004824.2, AC009302.2, THAP2, RPL32P28, AQP9, AC073325.2, RP11-332E4.1, ELOCP2, P2RY8, CTD-2583A14.1, PSMA6P2, CLEC2D, CXCL3, SEMA4A,
RSRC2, TMEM176B, SAT1, CRTAM, WASHC2EP, NPM1P27, PBX4, LY96, RP11-445N18.3, RPL23AP41, TMEM52B, RP11-631M6.2, H3-5, RPL21P43, RPL23AP91, RP11-147K6.2, RP11-115D7.3, AIF1, NKG7, TIMM8BP2, AC093826.1, RP11-40C6.2, CCDC152, RPS27P14, MAP1LC3B2,
GNG5P3, GJB2, AC079922.2, RP1-181J22.1, RPL12P47, CCR7, RP13-130D24.1, CTD-3214H19.12, RP11-50D9.1, RP11-20O24.1, CD3D, RP11-447H19.4, FTLP6, RP3-399J4.2, AL928654.7, ZEB2P1, AC013404.1, SAP18P2, AC006978.6, CDC42P2, RP11-6C10.1, RP11-166B14.1, RP11-440E5.1, RP11-415I12.1, AC012671.2,
IL12RB1, ZRSR2, RP11-544A12.5, RPS17P8, AC019129.1, AC097713.5, TNFSF14, S100A9, MTHFS, RPL23AP44, HLA-DQB1, NACA3P, GIMAP7, ACER1, PRR23C, G0S2, IL2RG, CTD-2301A4.1, RPL34P23, CH17-472G23.2, RP11-347J14.4, KLRB1, RPS3P1, AC009517.2, NDUFB2,
RPL36AP55, AC004953.1, TASL, SPATA31A7, FUT6, PRF1, AC093716.1, GCHFR, IL18, NBPF13P, CYCSP35, RPS20P2, HLA-DMA, OR4A14P, EZR, RP11-351E7.2, HLA-B, ELOBP2, RP11-347C18.1, RP11-216P16.6, NBPF12, RP1-15D7.1, GTF2B, RP11-157L10.1, TMC1
